Disease: autosomal dominant Emery-Dreifuss muscular dystrophy 4
Species: Homo sapiens
Database: Alliance of Genome Resources disease annotations
Description: An Emery-Dreifuss muscular dystrophy that has material basis in an autosomal dominant mutation of the SYNE1 gene on chromosome 6q25.2.
Identifier: DOID:0070249
Synonyms: EDMD4; Emery-Dreifuss muscular dystrophy 4; Emery-Dreifuss muscular dystrophy 4 with variable features
Parent terms: is a autosomal dominant disease; is a Emery-Dreifuss muscular dystrophy
Evidence codes: IAGP association of genotype and phenotype; IEA electronic annotation

Associated genes (1):
- SYNE1 (spectrin repeat containing nuclear envelope protein 1): implicated via orthology, IEA based on Syne1 (Mmu) | implicated, IAGP
